# autoimmune thyroiditis

Organism: Homo sapiens
Source: DISEASES (Jensen lab), experiments channel; confidence from 1 to 5

An autoimmune disease of endocrine system that involves inflammation located in thyroid gland caused by the immune system reacting against its own tissues.

Genes annotated directly: confidence 2, TIGA (125):
ACAP1 ADCY7 AP4B1 ARID5B ATXN2 BACH2 BCL2L15 BRD7 BTNL2 C1QTNF6 C1QTNF9 C2 C4A C4B CD44 CD69 CDX2 CEP43 CFB CLDN7 CLEC2D CLECL1 CTDNEP1 CTLA4 CUX2
CYP21A2 CYTH4 DCLRE1B DDR1 DUSP22 DXO EHMT2 EIF5A ELP5 EXOC2 FAP FLOT1 FLT3 FOXE1 GABARAP GCA GPS2 GTF2H4 HIPK1 HLA-DOB HLA-DQA1 HLA-DQA2 HLA-DQB2 HLA-DRA HLA-DRB1
ICOS IER3 IFIH1 IL2RB IRF4 KCTD11 KLRB1 KPNB1 LPP LRRC46 MDC1 MICB MRPL10 NCBP1 NELFE NEU1 NEURL4 NLGN2 OSBPL7 PAMR1 PHETA1 PHF23 PHTF1 PLSCR3 PSMB8
PSMB9 PTPN22 PXDN RAC2 RASGRP1 RBPJ RNASET2 RPS6KA2 RSBN1 RTKN2 SCRN2 SH2B3 SKIC2 SLC1A2 SLC2A4 SLC44A4 SMIM20 SNTG2 SPATA13 SPEM1 SPEM2 SPEM3 SSTR3 STAT1 STAT4
TAP1 TAP2 TBKBP1 TBX21 TENT4B TG TMEM102 TMEM256 TMEM95 TMPRSS6 TNFSF11 TNK1 TNXB TPO TRIB2 TSBP1 TSLIG3B TUBB URAD VARS2 VAV3 WHR1 XPA YBX2 ZBTB12

Genes annotated directly: confidence 1, TIGA (279):
ABHD16A ABHD6 ACTL6B ADM5 ADPRH AIF1 APOM ARHGAP31 ARMS2 ATP6V1G2 B4GALNT4 BAG6 BANF2 BAZ2B BCKDK BCL2L12 BHLHE40 BLK BTBD16 C12orf42 C17orf113 C6orf47 CAMK4 CAMSAP2 CAPSL
CASR CBLB CCN4 CCR8 CD226 CD247 CD274 CD28 CD302 CD80 CD86 CDC37 CDK2 CEP76 CHD7 CHRNA9 CLNK COL11A2 CPT1C CREG1 CSNK2B CX3CR1 DDX39B DGKA DHX58
DNASE1L3 DOK6 EDARADD EFEMP1 ELMO1 EPO ERBB3 ERO1B ESYT1 FAM149A FAM76B FBXO24 FDX2 FHL3 FKBP5 FLNB FUS FYN GATA4 GDF15 GHDC GIGYF1 GNB2 GOT1 GPANK1
GPR25 GUCA1C HCRT HDGF HEATR1 HEPHL1 HES5 HLA-B HLA-DPA1 HLA-DPB1 HLA-DRB5 HORMAD2 HSD17B8 HSPB9 HTRA1 ICAM1 ICAM3 ICAM4 ICAM5 IFITM1 IFITM2 IFITM3 IFITM5 IKZF4 IL15RA
IL2RA IL7R ILDR1 INAVA INPP5B INSRR IQCN IRF3 ISG20L2 ITGAM ITPR1 JAK1 JUND KAT2A KAT8 KCNH4 KIF21B KLRF1 LGALS8 LRIG2 LSM4 LST1 LTA LTB LY6G5B
LY6G5C MACIR MAGI3 MARCHF7 MCCD1 METTL22 METTL25B MGME1 MMEL1 MOSPD3 MPV17L2 MRPL24 MRPL4 MSRA MTF1 MTMR3 MYL6 MYL6B N4BP2 NCR3 NDRG1 NFKBIL1 NKX2-3 NLRP6 NOSIP
NTN1 NTRK1 OLFML3 OVOL2 PA2G4 PANK4 PANX1 PCOLCE PDCD1LG2 PDE10A PDE4A PDE7B PDE8B PEAR1 PFKFB3 PGGHG PGPEP1 PHF20L1 PIK3R5 PIK3R6 PKP3 PLA1A PLCH2 PLEKHA1 PLGRKT
PMEL PNPT1 POGLUT1 POLR1H POP7 POU2F1 PPARG PPIP5K2 PPP1R11 PPP4R3B PRAG1 PRCC PRMT1 PRR12 PRRC2A PRRG2 PRSS36 PRSS51 PRSS53 PRSS8 PRXL2B PSMD13 PSMG2 PTPN2 PYCARD
PYDC1 PYM1 QRFPR RAB2A RAB3A RAB5B RAB5C RAD51B RAVER1 RAVER2 RBM17 RERE RETNLB RHOH RIC8A RING1 RLN1 RLN2 RNF39 RPL10A RPL41 RPP21 RPS26 RRAS RTTN
RUNX3 RXRB SAMD5 SASH1 SCAF1 SF3A3 SH2D2A SIGIRR SIRT3 SKP1 SLA SLC25A28 SLC39A7 SLC45A1 SMARCC2 SNX5 SPEF2 SS18 STAB2 STARD4 STAT5B SUOX SYN2 TCF7 TEAD3
TFR2 TIMMDC1 TLR3 TMEM114 TMEM39A TNF TNFRSF14 TRAF3IP2 TRAT1 TRIM10 TRIM15 TRIM26 TRIM31 TRIM39 TRIM40 TRIM72 TSKS TTC34 TULP1 TYK2 UTP11 VDAC1 VKORC1 XIRP1 ZAN
ZC3H10 ZGLP1 ZNF385C ZNF646

Identifier: DOID:7188
Synonyms: lymphocytic thyroiditis; lymphomatous thyroiditis
Parent terms: is a autoimmune disease of endocrine system; is a thyroiditis
